Fndc3a
Mus musculus, miEAA, NPInter mature

microRNAs (49):
- mmu-miR-101a-3p
- mmu-miR-101b-3p
- mmu-miR-106a-5p
- mmu-miR-106b-3p
- mmu-miR-122-5p
- mmu-miR-129-2-3p
- mmu-miR-139-3p
- mmu-miR-142a-3p
- mmu-miR-144-3p
- mmu-miR-17-3p
- mmu-miR-1897-3p
- mmu-miR-18a-3p
- mmu-miR-18b-5p
- mmu-miR-1961
- mmu-miR-196a-5p
- mmu-miR-196b-5p
- mmu-miR-1a-3p
- mmu-miR-202-3p
- mmu-miR-206-3p
- mmu-miR-20a-3p
- mmu-miR-20b-3p
- mmu-miR-291a-3p
- mmu-miR-294-3p
- mmu-miR-295-3p
- mmu-miR-297a-5p
- mmu-miR-297b-3p
- mmu-miR-297c-3p
- mmu-miR-300-3p
- mmu-miR-302a-3p
- mmu-miR-302b-3p
- mmu-miR-302c-3p
- mmu-miR-302d-3p
- mmu-miR-30b-3p
- mmu-miR-322-3p
- mmu-miR-323-3p
- mmu-miR-350-3p
- mmu-miR-374b-3p
- mmu-miR-381-3p
- mmu-miR-382-3p
- mmu-miR-547-3p
- mmu-miR-6349
- mmu-miR-6382
- mmu-miR-6383
- mmu-miR-742-3p
- mmu-miR-804
- mmu-miR-872-3p
- mmu-miR-9-3p
- mmu-miR-93-3p
- mmu-miR-98-5p
